Organism: Rattus norvegicus
Source: Gene Ontology annotations
Aspect: biological process
Evidence codes: IBA biological aspect of ancestor; IEA electronic annotation; ISO sequence orthology; ISS sequence or structural similarity

Genes annotated directly (5):
- Ski (Ski proto-oncogene): involved in, ISO
- Nab2 (Ngfi-A binding protein 2): acts upstream of or within, ISO
- Maf1: involved in, IEA; ISS; IBA; ISO
- Setd5 (SET domain containing 5): involved in, IEA; ISO
- Prdx5 (peroxiredoxin 5): involved in, ISO

GO term: negative regulation of transcription by RNA polymerase III
Any process that stops, prevents, or reduces the frequency, rate or extent of transcription mediated by RNA polymerase III.
Identifier: GO:0016480
Synonyms: down regulation of transcription from RNA polymerase III promoter; down-regulation of transcription from RNA polymerase III promoter; downregulation of transcription from RNA polymerase III promoter; negative regulation of transcription from Pol III promoter; negative regulation of transcription from RNA polymerase III promoter
Parent terms: is a regulation of transcription by RNA polymerase III; is a negative regulation of DNA-templated transcription
Regulates: negatively regulates transcription by RNA polymerase III
